# ZNF175 (zinc finger protein 175)

Organism: Homo sapiens
Source: ChEA3 tissue library, retina
Content: genes co-expressed with the factor in samples of this tissue

Co-expressed genes (300):
ZNF211, ZNF304, ZNF404, SPIN3, ZNF134, ZNF550, VN1R108P, RAB28P5, ZNF606, ZNF627, SRSF6, GABPA, ZNF222, ADNP, ZNF112, ZNF146, CRNKL1, ARMCX1, HMGN1, POLR3F, ZSWIM3, TTC3, ZNF180, ARMCX5, ZNF671,
ZNF461, DDX17, RBM12, ZNF260, RBM39, SON, AC006449.1, AC006449.2, PAFAH1B1, OFD1, ZNF776, ZNF227, ZNF350, RBMX, DLG3, CH17-258A22.4, ZNF841, ZNF586, PAXBP1, RRAGB, ZNF417, ZNF337, SS18L1, C21orf91, ZNF45,
ZNF763, RP5-981L23.2, RTL5, ZNF551, ZNF565, RTL6, ZNF491, ZMAT1, AC084219.2, ZCCHC18, RBBP9, ZBTB33, KIZ, MSL1, NCOA5, SRRD, ZNF781, POLDIP3, ZNF137P, ATXN10, EWSR1, ZNF302, ZNF547, CRYZL1, CASC3,
RP4-669P10.19, YPEL1, PCDH19, TAF9B, RFPL3S, DDX5, ZNF614, HNRNPA2B1, ZNF181, DGCR8, CBX1, KDM6A, DCAF7, CARD8, NKRF, FMR1, SUGP2, VEZF1, TSLIG3B, DPY19L3, EIF4G2, MAGOH2P, NPIPA7, CSRNP2, VN1R1,
HNRNPH3, LTN1, CRAMP1, NINL, ZNF615, EIF3L, ZNF737, ZNF664, SLC25A14, SMARCE1, TEX14BP, LUC7L3, CTD-2583A14.11, RSPH14, EPX, AMZ2P1, SMIM17, PATZ1, ZNF711, SCML2P2, ZNF253, TRAPPC13P1, RNFT1, AC006116.22, ZNF133,
VBP1, ZNF443, RAE1, RAB11FIP1P1, NONO, DNAAF9, ZNF182, ZNF607, CGGBP1, NPEPPS, YWHAE, FUS, ZIK1, ZNF23, ZNF24, RPL21P3, TRIP4, KIAA0753, GSE1, GPRASP3, GID8, HNRNPUL2, ZNF416, RP11-242D8.2, IGLV5-52,
HNRNPA3, CHKB, TIAL1, ZFP1, NREP, NUDT11, ARMCX3, ZIC3, CYP2D6, SRSF5, CRKL, CECR2, GOLGA6L4, IFT52, PIP4K2B, TARDBP, GTF2IP4, ZNF285BP, LRCH2, ZNF132, MIS12, AC006486.9, C19orf18, RBBP6, DDX42,
ZNF20, LRRC37B, BMI1, MBTD1, RBL2, VTA1, PCMTD2, MID1, GEMIN8, ST13, DCTN4, MMD, GZF1, ZNF582, WSB1, COIL, PHC1, ZNF30, YJEFN3, MORF4L1, ARK2C, SPIN4, NPIPP1, RP11-266L9.6, RP11-835E18.4,
TMEM121B, ZNF83, GSPT2, ZNF329, PJA1, TOP1, WDR82, SEZ6L, ZNF154, TCP11X2, CTC-523E23.10, SRRM2, MAP2K4, ZNF160, GPR173, TMEM35A, CTD-2207O23.12, IFT27, DNALI1, HNRNPD, HTATSF1, PAK5, MTCL2, OGT, LL22NC03-80A10.6,
TRA2A, RP11-2C24.9, SEPTIN3, GPCPD1, PKNOX1, RANP4, DYNC1I2, IST1, ERVK3-1, CTC-523E23.9, ZFP90, PHKA2, MTMR3, TIGD7, PARP16, ODAD4, CTD-3018O17.5, SRR, INSM1, DCTN5, SYNRG, HMGXB4, ZC3H7A, ZNF324, RP11-521C10.1,
BNIP3P9, TTLL9, UBXN4, VN1R107P, TMSB15B, ZNF223, TCP10L3, CCNG2, MARF1, AC074141.3, H2BW2, ZNF558, PHF6, HSBP1, ZBED5, MT-CO3, NXF2B, ZNF528, ZNF610, TAF7, PLP1, SPRY3, GOLGA6L9, CTD-2027I19.2, ZNF397,
PIGU, RBMX2, ZNF816, RGL4, OLIG2, CEP95, MYEF2, CTPS2, PLCG1, RPL9P29, TMLHE, TRO, DNMT3B, C19orf44, TTI1, AC024937.4, PBDC1, ACIN1, STX16-NPEPL1, ZNF230, CCNI, MORC3, RPL23AP81, TSPYL4, ANP32A
